Gene list: 12086872-Table11d
Species: Homo sapiens
Database: Harmonizome dataset GeneSigDB Published Gene Signatures
Study: PMID:12086872
Link: http://genesigdb.org/genesigdb/signaturedetail.jsp?signatureId=12086872-Table11d
Set type: PubMedID
Association: gene-PubMedID associations by PubMedID of publication reporting gene signature
Measurement: association by data aggregation

Genes (36):
- ANXA2 (annexin A2)
- ARHGEF4 (Rho guanine nucleotide exchange factor 4)
- CBFA2T3 (CBFA2/RUNX1 partner transcriptional co-repressor 3)
- CLIC5 (CLIC family member 5)
- CRMP1 (collapsin response mediator protein 1)
- FCHSD2 (FCH and double SH3 domains 2)
- FKBP1A (FKBP prolyl isomerase 1A)
- FUCA1 (alpha-L-fucosidase 1)
- FYB1 (FYN binding protein 1)
- GNG11 (G protein subunit gamma 11)
- IDI1 (isopentenyl-diphosphate delta isomerase 1)
- ITPR1 (inositol 1,4,5-trisphosphate receptor type 1)
- ITPR3 (inositol 1,4,5-trisphosphate receptor type 3)
- KCNN1 (potassium calcium-activated channel subfamily N member 1)
- KHDRBS3 (KH RNA binding domain containing, signal transduction associated 3)
- MYO10 (myosin X)
- NME2 (NME/NM23 nucleoside diphosphate kinase 2)
- PCLO (piccolo presynaptic cytomatrix protein)
- PDLIM1 (PDZ and LIM domain 1)
- PIK3C3 (phosphatidylinositol 3-kinase catalytic subunit type 3)
- POU2AF1 (POU class 2 homeobox associating factor 1)
- PRKCB (protein kinase C beta)
- PTP4A3 (protein tyrosine phosphatase 4A3)
- PTPRK (protein tyrosine phosphatase receptor type K)
- RAG1 (recombination activating 1)
- SCARB1 (scavenger receptor class B member 1)
- SMAD1 (SMAD family member 1)
- SMARCA4 (SWI/SNF related BAF chromatin remodeling complex subunit ATPase 4)
- TAPBPL (TAP binding protein like)
- TCFL5 (transcription factor like 5)
- TERF2 (telomeric repeat binding factor 2)
- TRAF5 (TNF receptor associated factor 5)
- TSPYL5 (TSPY like 5)
- TXNRD1 (thioredoxin reductase 1)
- VGLL4 (vestigial like family member 4)
- WBP1L (WW domain binding protein 1 like)
